GO term: acetyl-CoA transmembrane transporter activity
Species: Nakaseomyces glabratus CBS 138
Database: Gene Ontology annotations
Description: Enables the transfer of acetyl-CoA from one side of a membrane to the other. Acetyl-CoA is a derivative of coenzyme A in which the sulfhydryl group is acetylated; it is a metabolite derived from several pathways (e.g. glycolysis, fatty acid oxidation, amino-acid catabolism) and is further metabolized by the tricarboxylic acid cycle. It is a key intermediate in lipid and terpenoid biosynthesis.
Identifier: GO:0008521
Parent terms: is a organophosphate ester transmembrane transporter activity; is a nucleobase-containing compound transmembrane transporter activity; is a sulfur compound transmembrane transporter activity
Aspect: molecular function
Evidence codes: IEA electronic annotation

Genes annotated directly (1):
- CAGL0K06809g: enables, IEA
